HMBOX1 (homeobox containing 1)
Homo sapiens, ChEA3 tissue library, lung

Content: genes co-expressed with the factor in samples of this tissue

Co-expressed genes (300):
HERC1, TTN, UHRF2P1, SPDYE5, PDXDC2P, SMG1P1, PARGP1, AKAP13, CREB1, KCNJ13, NOTCH2NLA, BP-2189O9.2, HELZ, SLC71A3P, ZNF518A, SCAPER, BMS1P2, INO80D, BAZ2B, KMT2C, TAOK1, SDHAP1, RP11-98J23.2, AC006116.20, TAS2R12P,
GPATCH2L, ADAM20, ROCK1, BMS1P4, AP000769.1, ANKRD36, NBPF12, BMS1P1, UBE2L2, CTC-527H23.1, NUTM2B, KRT18P31, NKTR, GANC, KIF27, RPL18P10, CASP8AP2, EPC1, MYCBP2, STX17, GCC2, HAPSTR1, RSU1P3, PTEN, RP11-1023L17.1,
CHD9, TNRC6B, ZNF460, SMG1P6, SPECC1L-ADORA2A, ERCC6L2, CCDC200, KMT2E, NCOR1, ATAD2B, PZP2P, ZNF292, AF011889.5, ANKRD12, BLTP1, ANTXRLP1, FDPSP7, RP11-184J23.2, PPP1R2, LRRC37BP1, CCND2, LCOR, RP11-1277A3.2, AKAP9, ZNF141,
CTB-20D2.1, MDM4, HMGN2P28, SETX, VPS13C, DCP1A, ZNF267, ATRX, LINC01347, XRN1, CDR1, CENPC, BRD10, PRR13P1, BIRC6, ATXN1, UTRN, BRWD1, PHC3, LRRC37B, AC007283.4, SPDYE2, ASH1L, PFN1P8, OR2A1,
NBPF19, CD99P1, TMF1, RP5-1021I20.4, KIAA0040, LRIG2, RPL23AP34, ULK4, KDM5A, SUGT1P2, N4BP2L2, BMS1P17, LNPEP, RBBP4P2, MLYCD, RP11-353N4.5, SNRK, RP11-100G15.12, CH17-385C13.2, ZNF512, ZDHHC4P1, PLEKHM3, NPIPB4, ZNF839P1, JMJD1C,
GTF2IP12, OR5E1P, VENTXP6, BPTF, LRRC37A2, ZNF782, TET2, KANSL1, MKLN1, TRGV1, MORC3, SMG1P3, RP11-495P10.10, LYST, RP11-231C14.6, POLK, PDZK1P1, RP11-206L10.8, HYCC2, DIP2C-AS1, RP11-697N18.3, GPR146, DIAPH2, RP11-274B21.1, PFN1P3,
YTHDF3, RP11-23J9.7, CTC-250P20.2, ZNF407, ZNF154, KRT18P60, ATM, KDM4C, RP11-113C12.4, ELMO1, RP11-403I13.4, CHD2, ANKRD18CP, ENPP7P5, RP11-1305N21.3, TMED11P, KRT18P57, MRPL35P3, CSPG4P11, STRIP1, RP11-211G3.2, CCDC150P1, RP11-686G8.1, RP11-346M5.1, PHIP,
COX7BP2, SMG1P4, SMG1P2, RP11-848G14.2, CH17-472G23.4, OR52V1P, AL365273.1, OR10AB1P, CCDC196, ARID1B, AC092835.2, SMG1, OR52H2P, ITSN2, GPR79P, STK4, RP11-481L19.2, RP11-403I13.9, ZNF718, ZC3H6, AC009120.3, NFATC3, RP11-274B21.13, LRRC37A3, DNAJB14,
KAT6B, BP-2171C21.2, RP11-1070B7.1, ZNF101P2, RP13-228J13.10, RP11-481L19.3, RP11-505K9.4, RP11-477J21.2, NT5C1B, FAM238A, RP11-741G21.1, RP11-402G3.5, RP11-586K12.13, SUGT1, RP11-141C7.2, RP11-84A14.6, OR2A42, RP11-613H2.1, ANKAR, RP11-605P22.1, RC3H1, DMTF1, EEF1DP7, OR5BT1P, SPG11,
RP11-295P9.13, CLDN34, PFN1P2, RP11-15B24.3, PRDM2, CTC-312O10.2, DEFB109B, OR5BK1P, CYP4A26P, ZBTB32, AC007272.3, XX-FW81066F1.2, OOSP1, AC055876.1, RP13-210D15.4, USP34, SIGLEC22P, NIPA2P1, PTP4A1P6, POLR1HASP, CTD-2207L17.1, AC131097.4, RP11-508N22.9, RP11-124L9.6, GRIFIN,
MED28P8, CC2D2B, RP11-131M6.1, RP11-368M16.7, RP11-1281K21.2, AC004381.8, TRIM26BP, CTD-2285G11.1, SYNE1, CARINH, LGALS9DP, SPATA20P1, RP11-343C2.9, RP11-576N17.3, FXYD6-FXYD2, PCBP2P1, RP11-303G3.6, ANKRD36B, BCRP1, BMS1P7, RAB11FIP1P1, OR6U2P, PFN1P4, RPS3AP34, CTD-2562G15.2,
ANKRD20A17P, SPINK7, AC005779.2, NUTM2A, RP11-672F9.1, ACKR5, IFITM4P, RP11-727A23.8, HCG22, RP11-166N6.3, NUTF2P3, GS1-124K5.8, REG3G, RP3-511B24.5, RP11-170L3.4, GOLGA8M, PLGLA, OR8T1P, AGAP5, TUT4, ANKRD44, FDPSP3, DPPA2P4, BMS1P21, PDS5B
